increased histone H3-K9 dimethylation at transposable element during vegetative growth
Schizosaccharomyces pombe, PomBase single-locus phenotype annotations

A cellular process phenotype observed in the vegetative growth phase of the life cycle in which the dimethylation of lysine at position 9 of histone H3 occurs to a greater extent than normal at transposable elements.

Identifier: FYPO:0006988
Synonyms: increased histone H3 K9 dimethylation at transposable element during vegetative growth; increased histone H3-K9 dimethylation at transposon during vegetative growth; increased histone H3K9 dimethylation at transposable element during vegetative growth; increased histone H3K9me2 at transposable element during vegetative growth; increased histone lysine H3 K9 dimethylation at transposable element during vegetative growth
Parent terms: is a increased histone H3-K9 dimethylation during vegetative growth

Genes whose perturbation gives this phenotype (2):
- dbl2 (DNA recombination protein Dbl2): dbl2delta (deletion, Chromatin immunoprecipitation experiment) PMID:33511417
- leo1 (RNA polymerase II-associated Paf1 complex protein Leo1): leo1delta (deletion, Chromatin immunoprecipitation experiment) PMID:26518661
